Organism: Xenopus tropicalis
Source: Alliance of Genome Resources disease annotations
Evidence codes: IEA electronic annotation

Associated genes (23):
- neurod1 (neuronal differentiation 1): implicated via orthology, IEA based on cnd-1 (Cel)
- cdkl5 (cyclin dependent kinase like 5): implicated via orthology, IEA based on cdkl5 (Dre)
- tmem63b (transmembrane protein 63B): implicated via orthology, IEA based on TMEM63B (Hsa)
- kcnq3 (potassium voltage-gated channel subfamily Q member 3): implicated via orthology, IEA based on kqt-1 (Cel)
- kcnb1 (potassium channel, voltage gated Shab related subfamily B, member 1): implicated via orthology, IEA based on kcnb1 (Dre)
- kcnq2 (potassium channel, voltage gated KQT-like subfamily Q, member 2): implicated via orthology, IEA based on kqt-1 (Cel)
- dnm1l (dynamin 1-like): implicated via orthology, IEA based on VPS1 (Sce)
- gnao1 (G protein subunit alpha o1): implicated via orthology, IEA based on goa-1 (Cel)
- pnpo (pyridoxamine 5'-phosphate oxidase): implicated via orthology, IEA based on pnpo (Dre)
- strada (STE20-related kinase adaptor alpha): implicated via orthology, IEA based on strada (Dre)
- stxbp2 (syntaxin binding protein 2): implicated via orthology, IEA based on unc-18 (Cel)
- kcnc1 (potassium channel, voltage gated Shaw related subfamily C, member 1): implicated via orthology, IEA based on Kcnc1 (Mmu)
- mx1 (MX dynamin-like GTPase 1): implicated via orthology, IEA based on VPS1 (Sce)
- stxbp1 (syntaxin binding protein 1): implicated via orthology, IEA based on STXBP1 (Hsa), unc-18 (Cel)
- neurod4 (neuronal differentiation 4): implicated via orthology, IEA based on cnd-1 (Cel)
- neurod6 (neuronal differentiation 6): implicated via orthology, IEA based on cnd-1 (Cel)
- neurod2 (neuronal differentiation 2): implicated via orthology, IEA based on cnd-1 (Cel)
- pigk (phosphatidylinositol glycan anchor biosynthesis class K): implicated via orthology, IEA based on Pigk (Mmu)
- fars2 (phenylalanyl-tRNA synthetase 2, mitochondrial): implicated via orthology, IEA based on PheRS-m (Dme)
- scn1a (sodium channel, voltage gated, type I alpha subunit): implicated via orthology, IEA based on scn1lab (Dre)
- kcnq5 (potassium channel, voltage gated KQT-like subfamily Q, member 5): implicated via orthology, IEA based on kqt-1 (Cel)
- kcnq4 (potassium channel, voltage gated KQT-like subfamily Q, member 4): implicated via orthology, IEA based on kqt-1 (Cel)
- scn3a (sodium channel, voltage gated, type III alpha subunit): implicated via orthology, IEA based on scn1lab (Dre)

Further genes annotated to more specific terms (135):
nsf depdc5 got2 eef1a2 dock7 slc32a1 cad pigp necap1 scn2a kcnt2 fgf3 fgf10 pigq atp6v0a1 pigs uba5 mdh1 fgf16 celf2 cux2 phactr1 kcnh5 hid1 atp1a2
chd2 snf8 LOC116411669 mdga2 dnm1 piga mdh2 napb slc38a3 wwox grin2d kcna2 pcdh19 gad1 ugdh dalrd3 slc35a2 rhobtb2 smc1a gabrg2 cplx1 gabbr2 hcn1 rnf13 eef1a1o
guf1 slc13a5 fgf22 sik1 gabra5 sv2a trak1 actl6b 42sp50 ntrk2 trak2 LOC116408406 scn8a snap25 fgf9 fbxo28 aars1 LOC100496635 frrs1l fgf13 grin2b slc25a12 arhgef9 atp1a3 ugp2
mast3 itpa cyfip2 fgf6l kcnt1 gls gabra1 scn5a pars2 fgf20 cacna1e tbc1d24 ppp3ca arx gabrb3 ap3b2 ywhag fgf12 fgf6 pigb cnpy3 hnrnpu rhobtb1 baiap2 synj1
atp6v1a eef1a1 slc12a5 fgf14 scn1b plcb1 slc1a2 hap1 cacna1a sptan1 fzr1 dennd5a fgf4 st3gal3 lgi1 pacs2 ufsp2 cdk19 fgf7 gabra2 cdk8 gabrb1 slc25a22 arv1 adam22
scn4a pnkp fgf5 atp6v1al grin1 alg13l gls2 cacna2d1 kcnc2 dmxl2

Disease: developmental and epileptic encephalopathy
An electroclinical syndrome characterized by epileptiform activity and at least one other pathology that together contribute to cognitive and behavioral impairments including developmental delay or regression with onset anywhere from birth to adulthood.
Identifier: DOID:0112202
Parent terms: is a electroclinical syndrome
Child terms with annotated genes: developmental and epileptic encephalopathy 111 (1); developmental and epileptic encephalopathy 112 (1); developmental and epileptic encephalopathy 113 (1); developmental and epileptic encephalopathy 114 (1); developmental and epileptic encephalopathy 115 (1); developmental and epileptic encephalopathy 120 (1); developmental and epileptic encephalopathy 121 (1); developmental and epileptic encephalopathy 122 (1); developmental and epileptic encephalopathy 9 (1); developmental and epileptic encephalopathy 118 (1); congenital disorder of glycosylation type IIm (1); developmental and epileptic encephalopathy 64 (3); developmental and epileptic encephalopathy 31B (1); developmental and epileptic encephalopathy 96 (1); developmental and epileptic encephalopathy 109 (1); developmental and epileptic encephalopathy 6B (1); developmental and epileptic encephalopathy 85 (1); developmental and epileptic encephalopathy 90 (1); developmental and epileptic encephalopathy 95 (1); developmental and epileptic encephalopathy 97 (1); developmental and epileptic encephalopathy 98 (1); developmental and epileptic encephalopathy 99 (1); developmental and epileptic encephalopathy 100 (1); developmental and epileptic encephalopathy 101 (1); developmental and epileptic encephalopathy 102 (1); developmental and epileptic encephalopathy 103 (1); developmental and epileptic encephalopathy 104 (1); developmental and epileptic encephalopathy 105 (1); developmental and epileptic encephalopathy 106 (1); developmental and epileptic encephalopathy 107 (1); developmental and epileptic encephalopathy 108 (1); developmental and epileptic encephalopathy 110 (1); multiple congenital anomalies-hypotonia-seizures syndrome 2 (1); developmental and epileptic encephalopathy 8 (1); developmental and epileptic encephalopathy 56 (1); developmental and epileptic encephalopathy 55 (1); developmental and epileptic encephalopathy 57 (1); developmental and epileptic encephalopathy 58 (1); developmental and epileptic encephalopathy 59 (1); developmental and epileptic encephalopathy 39 (1); developmental and epileptic encephalopathy 15 (1); developmental and epileptic encephalopathy 23 (1); developmental and epileptic encephalopathy 32 (1); developmental and epileptic encephalopathy 38 (1); developmental and epileptic encephalopathy 54 (1); developmental and epileptic encephalopathy 50 (1); developmental and epileptic encephalopathy 62 (3); developmental and epileptic encephalopathy 11 (1); Dravet syndrome (7); developmental and epileptic encephalopathy 44 (1); developmental and epileptic encephalopathy 47 (14); developmental and epileptic encephalopathy 63 (1); developmental and epileptic encephalopathy 40 (1); developmental and epileptic encephalopathy 45 (1); developmental and epileptic encephalopathy 24 (1); developmental and epileptic encephalopathy 65 (1); developmental and epileptic encephalopathy 19 (1); developmental and epileptic encephalopathy 60 (1); developmental and epileptic encephalopathy 51 (1); developmental and epileptic encephalopathy 61 (1)
